Organism: Mus musculus
Source: Mouse Genome Informatics, Mammalian Phenotype annotations of single-gene genotypes

Genes whose perturbation gives this phenotype (3):
- Chd7 (chromodomain helicase DNA binding protein 7): Chd7<Whi>/Chd7<+> PMID:19809474; Chd7<Gt(S20-7E1)Sor>/Chd7<+> PMID:21596839
- Otp (orthopedia homeobox): Otp<tm1Tlu>/Otp<tm1Tlu> PMID:11071765
- Wdr11 (WD repeat domain 11): Wdr11<Gt(Ayu21-KBW205)Imeg>/Wdr11<Gt(Ayu21-KBW205)Imeg> PMID:29263200

Phenotype: abnormal neurohypophysis median eminence morphology
any structural anomaly of the raised area at the infundibular region of the neurohypophysis where the secretions of the hypothalamic neurons (releasing and inhibiting regulatory hormones) collect before entering the capillary network of hypophyseal portal system
Identifier: MP:0009229
Synonyms: abnormal eminentia mediana hypothalami morphology; abnormal median eminence morphology; abnormal median eminence of hypothalamus morphology; abnormal median eminence of posterior lobe of pituitary gland morphology; abnormal median eminence of tuber cinereum morphology
Parent terms: is a abnormal neurohypophysis morphology
